Gene set: pask
Organism: Homo sapiens
Source: Harmonizome dataset GeneRIF Biological Term Annotations
Set type: biological term
Association: gene-biological term associations from literature-supported statements describing functions of genes
Measurement: association by literature curation
PAS domain containing serine/threonine kinase. This gene encodes a member of the serine/threonine kinase family that contains two PAS domains. Expression of this gene is regulated by glucose, and the encoded protein plays a role in the regulation of insulin gene expression. Downregulation of this gene may play a role in type 2 diabetes. Alternatively spliced transcript variants encoding multiple isoforms have been observed for this gene. [provided by RefSeq, Nov 2011] (NCBI Entrez Gene Database, 23178)

Genes (5):
- GSK3B (glycogen synthase kinase 3 beta)
- PDX1 (pancreatic and duodenal homeobox 1)
- SLC12A2 (solute carrier family 12 member 2)
- INS (insulin)
- PASK (PAS domain containing serine/threonine kinase)
